# rac gtpase binding

Organism: Homo sapiens
Source: Harmonizome dataset GO Molecular Function Annotations 2015
Set type: molecular function

Interacting selectively and non-covalently with Rac protein, any member of the Rac subfamily of the Ras superfamily of monomeric GTPases. (Gene Ontology, GO_0048365)

Genes (32):
- ABI2 (abl interactor 2)
- ARFIP2 (ARF interacting protein 2)
- ARHGAP4 (Rho GTPase activating protein 4)
- ARHGEF2 (Rho/Rac guanine nucleotide exchange factor 2)
- BRK1 (BRICK1 subunit of SCAR/WAVE actin nucleating complex)
- CDKL5 (cyclin dependent kinase like 5)
- CYFIP1 (cytoplasmic FMR1 interacting protein 1)
- DOCK4 (dedicator of cytokinesis 4)
- DOCK7 (dedicator of cytokinesis 7)
- DVL1 (dishevelled segment polarity protein 1)
- EPS8 (EGFR pathway substrate 8, signaling adaptor)
- FLNA (filamin A)
- FMNL1 (formin like 1)
- HACE1 (HECT domain and ankyrin repeat containing E3 ubiquitin protein ligase 1)
- IQGAP1 (IQ motif containing GTPase activating protein 1)
- IQGAP2 (IQ motif containing GTPase activating protein 2)
- ITPKA (inositol-trisphosphate 3-kinase A)
- MAP3K11 (mitogen-activated protein kinase kinase kinase 11)
- NCF2 (neutrophil cytosolic factor 2)
- NCKAP1 (NCK associated protein 1)
- NOX1 (NADPH oxidase 1)
- NOXA1 (NADPH oxidase activator 1)
- OCRL (OCRL inositol polyphosphate-5-phosphatase)
- PKN1 (protein kinase N1)
- RAB7A (RAB7A, member RAS oncogene family)
- RALBP1 (ralA binding protein 1)
- RCC2 (regulator of chromosome condensation 2)
- SOD1 (superoxide dismutase 1)
- SRGAP1 (SLIT-ROBO Rho GTPase activating protein 1)
- SRGAP2 (SLIT-ROBO Rho GTPase activating protein 2)
- SRGAP3 (SLIT-ROBO Rho GTPase activating protein 3)
- WASF1 (WASP family member 1)

Link: http://amigo.geneontology.org/amigo/term/GO:0048365
